detection of light stimulus
Danio rerio, ZFIN single-gene phenotypes, by affected structure or process

The series of events in which a light stimulus (in the form of photons) is received and converted into a molecular signal.

Identifier: GO:0009583
Synonyms: detection of light
Parent terms: is a response to light stimulus; is a detection of external stimulus; is a detection of abiotic stimulus
Child terms with annotated genes: detection of visible light (2); detection of light stimulus involved in sensory perception (26)
Aspect: biological process

Genes whose perturbation gives this phenotype (1):
- bum: (disrupted) bum<tg413/tg413> ZDB-PUB-100202-20

Further genes annotated to more specific terms (28):
alms1, blc, cacna1fa, cc2d2a, cep290, cerkl, crx, dhdds, fad, get1, gpr179, grm6b, lamb1a, lamc1, mak, myo7aa, nyx, opn1sw2, pde6c, pdhb, pdzk1, rer1, rp1l1a, rpgrip1, sacs,
si:ch211-185a18.2, ush1c, ush2a
